Gene set: Hyperthermia induced defects
Species: Homo sapiens
Database: Enrichr library Rare Diseases AutoRIF Gene Lists
Set type: genes associated with a disease
Resource: https://amp.pharm.mssm.edu/geneshot/

Genes (211):
CDKN1A LEPR CD4 GTF2E2 BCR CAPS PCCB C6 AVIL CASP1 CD40 STAT2 BAD CRLF1 RYR2 HSF2 STAT1 RB1 CAST PTS PGK1 TFPI GCA MBP FEV
GPT CASP3 RYR3 HLA-B TLR7 ICAM1 CD2 MEFV TLR2 CCL8 GALE BAX CYBB PIK3R2 MDM2 TP63 CXCL10 GAN MUC1 BCL2 KY GTSE1 TNFAIP3 SACS IL17A
DNMT1 SSB POLE TNF RIOX2 HMGB1 CA11 C2 HP TRPM2 CAPS2 TP53 EPHX1 LACC1 CD5 SST SARS1 POMC NUCB2 RHOA CNTF SCT CALCA IL10 NMS
ATM PCCA CCK HSPA1B REN PRNT MARS1 SLC1A2 CYP2D6 MPO HOXB1 TLR8 C5 APC TRPV4 LIMK1 THBD ADAMTS13 IL17C KCNQ2 MTM1 HBA1 MPG CTSA RIGI
THBS1 CASP6 MYC CCL28 GFAP COL1A1 COIL ERAP1 CASQ1 PAX3 RUNX2 PDGFRB EMX2 PIP CGA IL18 NAV1 CCL2 NLRP3 MYOG CACNA1S TLR4 CHEK2 TCN2 NODAL
LUM CA2 SRMS MAVS RHO EGFR CD34 MECP2 NAPA OTX2 NPY HEBP1 S100B GABBR2 LTA HSPA1A CNTFR PTGS2 LGI1 RBMX CA3 PCNA RELA NBAS IL6
DSTN BPI ZEB2 KIT SPARC CBL NFE2L2 NPS CD38 FAS TERT CPO MAL GPI C3 NPC1 CDC42 AQP4 TNIP1 ADA FOS SCN1A IL2 VWF TF
TRH TG TUB EMB CRH MYOD1 HCN2 NPM1 ANG TTPA RYR1 FH ABO DLST TRPV1 G6PD TNFRSF1A AGER CASP9 ZFP36 MEF2C SFN CRP ITCH SPRED1
HSPB1 CASP7 CA1 IFIH1 HSBP1 STAR TLE5 BAG3 LBP HSPB8 LIMK2
